Organism: Mus musculus
Source: Alliance of Genome Resources disease annotations
Evidence codes: IEA electronic annotation

Associated genes (1):
- Hdac6 (histone deacetylase 6): implicated via orthology, IEA based on HDAC6 (Hsa)

Disease: chondrodysplasia with platyspondyly, distinctive brachydactyly, hydrocephaly, and microphthalmia
A syndrome characterized by chondrodysplasia associated with other features including intrauterine growth retardation, hydrocephaly, macrocephaly, frontal bossing, microphthalmia, small low-set ears, and short flat nose that has material basis in heterozygous mutation in the HDAC6 gene on chromosome Xp11.23.
Identifier: DOID:0112106
Synonyms: X-linked dominant chondrodysplasia, Chassaing-Lacombe type; X-linked dominant chondrodysplasia-hydrocephaly-microphthalmia syndrome
Parent terms: is a brachydactyly; is a X-linked chondrodysplasia punctata 2; is a microphthalmia; is a hydrocephalus
